Transcription factor: E(spl)m5-HLH (Enhancer of split m5, helix-loop-helix)
Species: Drosophila melanogaster
Database: TFLink, small- and large-scale evidence

Targets (9):
l(2)not2 l(1)sc ac CG5335 ph-p Corp Alg3 moody E(spl)m8-HLH
